Synaptic term: presynaptic endocytosis
Species: Homo sapiens
Database: SynGO
GO term: GO:0140238

Annotated genes (3):
- AAK1 (AP2 associated kinase 1): PMID 33376223 (cultneuron, generic, optical, rnai); PMID 33376223 (intacttissue, generic, antagonist)
- ARFGAP3 (ARF GTPase activating protein 3): PMID 24719103 (cultneuron, wffluo, antibody)
- NECAP1 (NECAP endocytosis associated 1): PMID 24130457 (cultneuron, nonneuron, em, hires, knockout)
